Organism: Mus musculus
Source: TransmiR v3, ChIP-seq

Level 1: binding at a predicted promoter (3):
mmu-mir-6927, mmu-mir-6236, mmu-mir-101c

Level 2: binding at a promoter supported by high-throughput data (5):
- mmu-mir-21a
- mmu-mir-155
- mmu-mir-6935
- mmu-mir-6987
- mmu-mir-142a

Transcription factor: Aff4 (AF4/FMR2 family, member 4)
